mmu-miR-7673-5p
Mus musculus, DIANA-TarBase v9

Targets supported by HITS-CLIP (7):
- Atrx (ATRX, chromatin remodeler)
- Cdc34 (cell division cycle 34)
- Phf12 (PHD finger protein 12)
- Psmd14 (proteasome (prosome, macropain) 26S subunit, non-ATPase, 14)
- Rc3h2 (ring finger and CCCH-type zinc finger domains 2)
- Spart (spartin)
- Zbtb7b (zinc finger and BTB domain containing 7B)
